PRDM2
Homo sapiens, Harmonizome dataset Pathway Commons Protein-Protein Interactions

PR domain containing 2, with ZNF domain. This tumor suppressor gene is a member of a nuclear histone/protein methyltransferase superfamily. It encodes a zinc finger protein that can bind to retinoblastoma protein, estrogen receptor, and the TPA-responsive element (MTE) of the heme-oxygenase-1 gene. Although the functions of this protein have not been fully characterized, it may (1) play a role in transcriptional regulation during neuronal differentiation and pathogenesis of retinoblastoma, (2) act as a transcriptional activator of the heme-oxygenase-1 gene, and (3) be a specific effector of estrogen action. Multiple transcript variants encoding different isoforms have been found for this gene. [provided by RefSeq, Oct 2008] (NCBI Entrez Gene Database, 7799)

Link: http://www.ncbi.nlm.nih.gov/gene/7799
Set type: interacting protein
Association: protein-protein associations from low-throughput or high-throughput protein-protein interaction data
Measurement: association by data aggregation

Genes (10):
- TP53 (tumor protein p53)
- SOD2 (superoxide dismutase 2)
- SRC (SRC proto-oncogene, non-receptor tyrosine kinase)
- H4C6 (H4 clustered histone 6)
- RB1 (RB transcriptional corepressor 1)
- H3-4 (H3.4 histone, cluster member)
- E2F1 (E2F transcription factor 1)
- ESR1 (estrogen receptor 1)
- EP300 (EP300 lysine acetyltransferase)
- PGR (progesterone receptor)
